Organism: Bos taurus
Source: Gene Ontology annotations
Aspect: biological process
Evidence codes: IEA electronic annotation; ISS sequence or structural similarity

Genes annotated directly (4):
- RAD50 (RAD50 double strand break repair protein): involved in, IEA
- NBN (nibrin): involved in, IEA
- SAMHD1 (SAM and HD domain containing deoxynucleoside triphosphate triphosphohydrolase 1): involved in, ISS
- EXO1 (exonuclease 1): involved in, IEA

GO term: DNA strand resection involved in replication fork processing
The 5' to 3' exonucleolytic resection of DNA at the site of a stalled replication fork that contributes to replication fork processing.
Identifier: GO:0110025
Parent terms: is a DNA metabolic process; part of replication fork processing
